Organism: Xenopus laevis
Source: Alliance of Genome Resources disease annotations
Evidence codes: IEA electronic annotation

Associated genes (1):
- tmem43.L (transmembrane protein 43 L homeolog): implicated via orthology, IEA based on TMEM43 (Hsa)

Disease: autosomal dominant auditory neuropathy 3
An autosomal dominant nonsyndromic deafness characterized by progressive hearing loss with inability to discriminate speech but preserved sensitivity to sound, preservation of outer hair cell function and abnormal or absent auditory brainstem responses and that has material basis in heterozygous mutation in the TMEM43 gene on chromosome 3p25.1.
Identifier: DOID:0112373
Synonyms: AUNA3
Parent terms: is a autosomal dominant nonsyndromic deafness; is a Auditory Neuropathy
